# GOMF_CATALYTIC_ACTIVITY_ACTING_ON_DNA

Organism: Homo sapiens
Source: MSigDB 2026.2.Hs, GO molecular function

catalytic activity, acting on DNA

Members (259):
TOP1, RFC1, MCM3, POLB, ERCC3, PCNA, ERCC4, MSH4, FTO, G3BP1, ASTE1, DNASE1L2, MCM8, XRCC6, CHD6, TET3, BIVM, BPTF, PDS5B, ALKBH3, CDK7, MSH2, ANKLE1, WRN, REV3L,
TET2, SMARCB1, ALKBH2, SUPV3L1, RUVBL2, NEIL3, REXO2, ERCC6, DNMT3B, MSH6, CHD3, EME2, RAD50, DCLRE1C, RBBP4, ERCC5, DICER1, PMS2, POLN, SMARCD2, FAN1, MCM5, AEN, MYD88, TATDN1,
DAXX, MBD4, NEIL1, RECQL5, MCM2, POLG, EXO1, SMARCAD1, SMARCA1, RAD54L2, MCM4, MLH3, TDP1, EXD2, DHX30, MORC2, MLH1, RBBP8, RAD9A, SMARCE1, NME8, TREX1, NIPBL, SMARCC1, REV1,
POLG2, SETX, MRE11, SND1, DNA2, MSH5, RAD51C, ENDOV, DSCC1, TWNK, SMARCA2, POLA1, MEIOB, BLM, SRCAP, SMARCA5, TOP1MT, XRCC3, NME7, MCM7, INO80, POLE2, CHTF18, CHD4, SMARCD3,
ARID1A, APEX2, TDG, MUTYH, ARID2, DNMT1, TREX2, PMS1, PLD3, ERCC6L, POLE, NME5, RAD54B, TP53, MAU2, APLF, FEN1, CHRAC1, SMUG1, CHD8, RAG1, MCM9, DHX9, DDX11L8, DDX3X,
HMGA2, ALKBH1, PGBD5, NAV2, PLD4, THAP9, ATRX, SMARCC2, DDX11, DNASE2B, POLH, APEX1, HELLS, HELQ, CHD1, POLE3, WRNIP1, ERCC1, DFFB, SMARCAL1, PDS5A, TATDN3, RFC2, N4BP2, DCLRE1B,
DNASE1L1, ZRANB3, SLX1A, DDX12P, CHD7, PMS2P3, MGMT, UPF1, HFM1, HMGA1, TTF2, HEMK2, EXO5, DCLRE1A, HLTF, NTHL1, NME1, ATAD5, TEP1, SMARCA4, POLD1, CECR2, ENDOG, IGHMBP2, MGME1,
DHX36, POLI, MPG, RAD51, DNMT3A, POLE4, SETMAR, POLL, NYNRIN, ALKBH4, POLM, MUS81, RAD51B, XRCC2, MSH3, BRIP1, TERF2, RSF1, NEIL2, PIF1, CHTF8, DDX1, OGG1, TET1, POLQ,
HELB, RFC5, RAD51D, SMARCD1, TOP3B, CHD1L, RFC4, LIG1, PMS2P1, ERCC2, DKC1, DNTT, TERF1, RAD17, SLX1B, ISG20, TERT, TOP2B, LIG4, WAPL, RTEL1, EME1, XRCC1, RPS3, RFC3,
LIG3, DNASE1, CHD5, TDP2, MCM6, DMC1, XRCC5, PTGES3, GEN1, RUVBL1, FBH1, RECQL4, SPO11, PMS2P6, METTL4, MYO18A, EXOG, POLD3, CHD2, TOP3A, RECQL, FANCM, UNG, ASCC3, POLK,
DNASE2, ZGRF1, PRIMPOL, RAD54L, PMS2P5, POLD4, DNASE1L3, BTAF1, TOP2A

Exact source: GO:0140097
